C21-steroid hormone biosynthetic pathway
Homo sapiens, Rat Genome Database Pathway Ontology annotations

Those metabolic reactions involved in the synthesis of C21-steroid hormones. Pregnenolone, the first C21 steroid derived from cholesterol, and progesterone, to which pregnenolone can be converted, provide the starting materials for the biosynthesis of C21, C19 and C18 steroid hormones. The C21 class includes glucocorticoids such as cortisol and mineralocorticoids such as aldosterone. Glucocorticoids and mineralocorticoids are collectively referred to as corticosteroids.

Identifier: PW:0000070
Parent terms: is a steroid hormone biosynthetic pathway
Child terms with annotated genes: mineralocorticoid biosynthetic pathway (8); glucocorticoid biosynthetic pathway (10)
Evidence codes: ISO sequence orthology; ISS sequence or structural similarity

Genes annotated directly (2):
- CYP11B1 (cytochrome P450 family 11 subfamily B member 1): ISO PMID:11832364
- CYP11B2 (cytochrome P450 family 11 subfamily B member 2): ISS PMID:11832364

Further genes annotated to more specific terms (9):
CYP11A1, CYP17A1, CYP21A2, FDX1, FDXR, HSD3B1, HSD3B2, POR, STAR
